Structure: midbrain mantle layer (part 1 of 2)
Species: Mus musculus
Database: Alliance of Genome Resources curated wild-type expression
Identifier: EMAPA:16977
Parent terms: part of midbrain lateral wall
Aspect: anatomical structure

Genes expressed here (638):
- Ajap1 (adherens junction associated protein 1): (TS23, RNA in situ) PMID:21267068
- Dnah2: (TS23, RNA in situ) PMID:21267068
- Mtus2: (TS23, RNA in situ) PMID:21267068
- Psd4: (TS23, RNA in situ) PMID:21267068
- Unc13c: (TS23, RNA in situ) PMID:21267068
- Lmod2: (TS23, RNA in situ) PMID:21267068
- Sall1: (TS23, RNA in situ) PMID:21267068
- Apbb2: (TS23, RNA in situ) PMID:21267068
- Chrna3: (TS23, RNA in situ) PMID:21267068
- Map3k13: (TS23, RNA in situ) PMID:21267068
- Ebf2: (TS21, RNA in situ) PMID:9389446
- Nkx2-5: (TS23, RNA in situ) PMID:21267068
- Sh3rf2: (TS23, RNA in situ) PMID:21267068
- En1: (TS23, RNA in situ) PMID:21267068
- Epha7: (TS23, RNA in situ) PMID:21267068
- Ebf3: (TS23, RNA in situ) PMID:21267068
- Slc17a6: (TS23, RNA in situ) PMID:21267068
- Pcdhb9: (TS23, RNA in situ) PMID:21267068
- Has3: (TS23, RNA in situ) PMID:21267068
- Foxp2: (TS23, RNA in situ) PMID:21267068
- Rit2: (TS23, RNA in situ) PMID:21267068
- Abat: (TS23, RNA in situ) PMID:21267068
- Dnajc22: (TS23, RNA in situ) PMID:21267068
- Jag1: (TS23, RNA in situ) PMID:9108364
- Cntn2: (TS23, RNA in situ) PMID:21267068
- Isl1: (TS19, knock-in reporter) PMID:23906961
- Trim9: (TS23, RNA in situ) PMID:21267068
- Plxdc2: (TS23, RNA in situ) PMID:21267068
- Slc61a1: (TS23, RNA in situ) PMID:21267068
- Maf: (TS23, RNA in situ) PMID:21267068
- Kirrel1 (kirre like nephrin family adhesion molecule 1): (TS23, RNA in situ) PMID:21267068
- Cobl: (TS23, RNA in situ) PMID:21267068
- Plekhd1: (TS23, RNA in situ) PMID:21267068
- Ntrk2: (TS20, RNA in situ) PMID:18760367
- Xpnpep2: (TS23, RNA in situ) PMID:21267068
- Gad2 (glutamic acid decarboxylase 2): (TS23, RNA in situ) PMID:21267068
- Cend1: (TS23, RNA in situ) PMID:21267068
- Camk2d: (TS23, RNA in situ) PMID:21267068
- Slc35f1 (solute carrier family 35, member F1): (TS23, RNA in situ) PMID:21267068
- Exo1: (TS23, RNA in situ) PMID:21267068
- Nefl: (TS23, RNA in situ) PMID:21267068
- Mir466e: (TS23, RNA in situ) PMID:21267068
- Trank1: (TS23, RNA in situ) PMID:21267068
- Slc3a2: (TS23, RNA in situ) PMID:21267068
- Runx1 (runt related transcription factor 1): (TS23, RNA in situ) PMID:21267068
- Pax5: (TS23, RNA in situ) PMID:21267068
- Pcdh7 (protocadherin 7): (TS23, RNA in situ) PMID:21267068
- Vldlr: (TS23, RNA in situ) PMID:21267068
- Pitx2: (TS23, RNA in situ) PMID:21267068; (TS17, RNA in situ) PMID:12453462; 1 more
- Kcnd2: (TS23, RNA in situ) PMID:21267068
- Grin1: (TS23, RNA in situ) PMID:21267068
- Slc5a7: (TS23, RNA in situ) PMID:21267068
- Mir466c-2: (TS23, RNA in situ) PMID:21267068
- Gabrb2: (TS23, RNA in situ) PMID:21267068
- Lhx5 (LIM homeobox protein 5): (TS19, RNA in situ) PMID:37298722
- Ckb: (TS23, RNA in situ) PMID:21267068
- Slc22a8: (TS23, RNA in situ) PMID:21267068
- Asns: (TS23, RNA in situ) PMID:21267068
- Rarb (retinoic acid receptor, beta): (TS20, immunohistochemistry) PMID:8174226
- Clip2: (TS23, RNA in situ) PMID:21267068
- Ikzf1 (IKAROS family zinc finger 1): (TS23, RNA in situ) PMID:21267068
- Gpr83: (TS23, RNA in situ) PMID:21267068
- Psma3 (proteasome subunit alpha 3): (TS23, RNA in situ) PMID:21267068
- Neo1: (TS23, RNA in situ) PMID:21267068
- Tlcd3b: (TS23, RNA in situ) PMID:21267068
- Phlda1: (TS23, RNA in situ) PMID:21267068
- Elmo1: (TS23, RNA in situ) PMID:21267068
- Flrt3: (TS23, RNA in situ) PMID:21267068
- Klhl1: (TS23, RNA in situ) PMID:21267068
- Bnc2: (TS23, RNA in situ) PMID:21267068
- Fat3: (TS23, RNA in situ) PMID:21267068
- Cfh: (TS23, RNA in situ) PMID:21267068
- Mir669a-12: (TS23, RNA in situ) PMID:21267068
- Mecp2: (TS20, immunohistochemistry) PMID:36041430
- Olig1: (TS23, RNA in situ) PMID:21267068
- Atp1b1: (TS23, RNA in situ) PMID:21267068
- Fam184b: (TS23, RNA in situ) PMID:21267068
- Lrrtm4: (TS23, RNA in situ) PMID:21267068
- Nrxn3: (TS23, RNA in situ) PMID:21267068
- Mirg: (TS23, RNA in situ) PMID:21267068
- Adcy1: (TS22, RNA in situ) PMID:16615126
- Mir207: (TS23, RNA in situ) PMID:21267068
- Npnt: (TS23, RNA in situ) PMID:21267068
- Zfp36l1: (TS23, RNA in situ) PMID:21267068
- Atp8a2: (TS23, RNA in situ) PMID:21267068
- Afdn: (TS23, RNA in situ) PMID:21267068
- Abtb2: (TS23, RNA in situ) PMID:21267068
- Ica1: (TS23, RNA in situ) PMID:21267068
- Cntn1: (TS23, RNA in situ) PMID:21267068
- Cadm2: (TS23, RNA in situ) PMID:21267068
- Nxph1: (TS23, RNA in situ) PMID:21267068
- Pcdh11x: (TS23, RNA in situ) PMID:21267068
- Rapgef6: (TS23, RNA in situ) PMID:21267068
- Scg3: (TS23, RNA in situ) PMID:21267068
- Pwwp3a: (TS23, RNA in situ) PMID:21267068
- Prlr: (TS23, RNA in situ) PMID:21267068
- Foxa2: (TS20, immunohistochemistry) PMID:20175877; (TS20, immunohistochemistry) PMID:24496614
- App: (TS19, immunohistochemistry) PMID:8207383
- Neurod1: (TS22, RNA in situ) PMID:28958789; (TS19, RNA in situ) PMID:28958789
- Rbfox1: (TS23, RNA in situ) PMID:21267068
- Kctd16: (TS23, RNA in situ) PMID:21267068
- Osbpl3: (TS23, RNA in situ) PMID:21267068
- Dcc: (TS23, RNA in situ) PMID:21267068; (TS21, RNA in situ) PMID:9441666
- Jam3: (TS23, RNA in situ) PMID:21267068
- Trim36: (TS23, RNA in situ) PMID:21267068
- Mrgprd: (TS23, RNA in situ) PMID:21267068
- Mir669a-4 (microRNA 669a-4): (TS23, RNA in situ) PMID:21267068
- Grin3a: (TS23, RNA in situ) PMID:21267068
- Cryba2: (TS23, RNA in situ) PMID:21267068
- Slc35d3: (TS23, RNA in situ) PMID:21267068
- Zfhx3 (zinc finger homeobox 3): (TS23, RNA in situ) PMID:21267068
- Cgref1: (TS23, RNA in situ) PMID:21267068
- Dennd6b: (TS23, RNA in situ) PMID:21267068
- Aldh1l1: (TS23, RNA in situ) PMID:21267068
- Vav3: (TS23, RNA in situ) PMID:21267068
- Rps6kl1 (ribosomal protein S6 kinase-like 1): (TS23, RNA in situ) PMID:21267068
- Pdzrn4 (PDZ domain containing RING finger 4): (TS23, RNA in situ) PMID:21267068
- Tex19.1: (TS23, RNA in situ) PMID:21267068
- Nts (neurotensin): (TS23, RNA in situ) PMID:21267068
- Klhl5: (TS23, RNA in situ) PMID:21267068
- Vstm2a: (TS23, RNA in situ) PMID:21267068
- Foxb1: (TS20, RNA in situ) PMID:8861101; (TS23, RNA in situ) PMID:21267068
- Pcdh20 (protocadherin 20): (TS23, RNA in situ) PMID:21267068
- Gabra1: (TS23, RNA in situ) PMID:21267068
- Zcchc18: (TS23, RNA in situ) PMID:21267068
- Efnb3: (TS23, RNA in situ) PMID:21267068
- Epha8: (TS23, RNA in situ) PMID:21267068
- Tmem145: (TS23, RNA in situ) PMID:21267068
- Sox13: (TS20, immunohistochemistry) PMID:15896852
- Mir297a-4: (TS23, RNA in situ) PMID:21267068
- Ndrg4: (TS23, RNA in situ) PMID:21267068
- Lrrn1: (TS23, RNA in situ) PMID:21267068
- Parm1: (TS23, RNA in situ) PMID:21267068
- Cdan1: (TS23, RNA in situ) PMID:21267068
- Ina: (TS23, RNA in situ) PMID:21267068
- Klhl14: (TS23, RNA in situ) PMID:21267068
- Mir466b-6: (TS23, RNA in situ) PMID:21267068
- Nos1: (TS23, RNA in situ) PMID:21267068
- Spats2l (spermatogenesis associated, serine-rich 2-like): (TS23, RNA in situ) PMID:21267068
- Nkx6-1: (TS17, immunohistochemistry) PMID:19298856; (TS19, RNA in situ) PMID:20549744; 2 more
- Crym: (TS23, RNA in situ) PMID:21267068
- Hip1r: (TS23, RNA in situ) PMID:21267068
- Cdh13: (TS23, RNA in situ) PMID:21267068
- Sphkap: (TS23, RNA in situ) PMID:21267068
- Scg2 (secretogranin II): (TS23, RNA in situ) PMID:21267068
- Cdh9 (cadherin 9): (TS23, RNA in situ) PMID:21267068
- Itch: (TS23, RNA in situ) PMID:21267068
- Kcng3: (TS23, RNA in situ) PMID:21267068
- Slc26a7: (TS23, RNA in situ) PMID:21267068
- Slc6a6: (TS23, RNA in situ) PMID:21267068
- Mir466b-3: (TS23, RNA in situ) PMID:21267068
- Paral1: (TS23, RNA in situ) PMID:21267068
- Tox3 (TOX high mobility group box family member 3): (TS23, RNA in situ) PMID:21267068
- Foxp1: (TS20, immunohistochemistry) PMID:20175877
- Ndrg2: (TS23, RNA in situ) PMID:21267068
- Gzmn: (TS23, RNA in situ) PMID:21267068
- Cpne7: (TS23, RNA in situ) PMID:21267068
- Irx2: (TS23, RNA in situ) PMID:21267068
- Mir466b-5: (TS23, RNA in situ) PMID:21267068
- Lrrtm3 (leucine rich repeat transmembrane neuronal 3): (TS23, RNA in situ) PMID:21267068
- Ctxn1: (TS23, RNA in situ) PMID:21267068
- Ascl1: (TS22, RNA in situ) PMID:37298722; (TS19, RNA in situ) PMID:37298722
- Zdhhc24: (TS23, RNA in situ) PMID:21267068
- Mmp14: (TS23, RNA in situ) PMID:21267068
- Ripor2: (TS23, RNA in situ) PMID:21267068
- Col8a1: (TS23, RNA in situ) PMID:21267068
- Tle4 (transducin-like enhancer of split 4): (TS23, RNA in situ) PMID:21267068
- Gata3: (TS23, RNA in situ) PMID:21267068
- Laptm4b (lysosomal-associated protein transmembrane 4B): (TS23, RNA in situ) PMID:21267068
- Dagla: (TS23, RNA in situ) PMID:21267068
- Cacng5: (TS23, RNA in situ) PMID:21267068
- Sv2b: (TS23, RNA in situ) PMID:21267068
- Mir210: (TS23, RNA in situ) PMID:21267068
- Amigo2: (TS23, RNA in situ) PMID:21267068
- Zcchc12: (TS23, RNA in situ) PMID:21267068
- Lamp5: (TS23, RNA in situ) PMID:21267068
- Pcdh9: (TS23, RNA in situ) PMID:21267068
- Unc5d: (TS23, RNA in situ) PMID:21267068
- Cblb: (TS23, RNA in situ) PMID:21267068
- Dync1i1: (TS23, RNA in situ) PMID:21267068
- Nr2f2: (TS23, RNA in situ) PMID:21267068
- Mir466g (microRNA 466g): (TS23, RNA in situ) PMID:21267068
- Asic2: (TS23, RNA in situ) PMID:21267068
- B3galt2 (UDP-Gal:betaGlcNAc beta 1,3-galactosyltransferase, polypeptide 2): (TS23, RNA in situ) PMID:21267068
- A330027G23Rik: (TS23, RNA in situ) PMID:21267068
- Cbln2: (TS23, RNA in situ) PMID:21267068
- Lzts1: (TS23, RNA in situ) PMID:21267068
- Barx2: (TS20, RNA in situ) PMID:9122247
- Qki: (TS23, RNA in situ) PMID:21267068
- Cnpy3: (TS23, RNA in situ) PMID:21267068
- Pcsk6: (TS23, RNA in situ) PMID:21267068
- Kcna6: (TS23, RNA in situ) PMID:21267068
- Lrrtm1: (TS23, RNA in situ) PMID:21267068
- Itga4: (TS23, RNA in situ) PMID:21267068
- Emx1: (TS23, RNA in situ) PMID:21267068
- Mdga1: (TS23, RNA in situ) PMID:21267068
- Snhg11: (TS23, RNA in situ) PMID:21267068
- Nrip1: (TS23, RNA in situ) PMID:21267068
- Fam110a: (TS23, RNA in situ) PMID:21267068
- Carmil3: (TS23, RNA in situ) PMID:21267068
- Shisa3: (TS23, RNA in situ) PMID:21267068
- Fry: (TS23, RNA in situ) PMID:21267068
- Nwd2: (TS23, RNA in situ) PMID:21267068
- Bsnd: (TS23, RNA in situ) PMID:21267068
- Gm4425: (TS23, RNA in situ) PMID:21267068
- Mir678 (microRNA 678): (TS23, RNA in situ) PMID:21267068
- Plcxd2: (TS23, RNA in situ) PMID:21267068
- Asic4: (TS23, RNA in situ) PMID:21267068
- Zfpm2: (TS23, RNA in situ) PMID:21267068
- Egfr: (TS23, RNA in situ) PMID:21267068
- Eogt: (TS23, RNA in situ) PMID:21267068
- Inpp4b (inositol polyphosphate-4-phosphatase, type II): (TS23, RNA in situ) PMID:21267068
- Pax2: (TS23, RNA in situ) PMID:21267068
- Fabp7: (TS23, RNA in situ) PMID:21267068
- Sez6l2: (TS23, RNA in situ) PMID:21267068
- Pcbp3 (poly(rC) binding protein 3): (TS23, RNA in situ) PMID:21267068
- Stmn3: (TS23, RNA in situ) PMID:21267068
- Il1rapl1: (TS23, RNA in situ) PMID:21267068
- Mmd2: (TS23, RNA in situ) PMID:21267068
- Dcps: (TS23, RNA in situ) PMID:21267068
- Tubb3: (TS19, immunohistochemistry) PMID:21172336; (TS20, immunohistochemistry) PMID:15896852; 1 more
- Slc12a5: (TS23, RNA in situ) PMID:21267068
- Mir297a-3: (TS23, RNA in situ) PMID:21267068
- Lrrn3: (TS23, RNA in situ) PMID:21267068
- Bmerb1: (TS23, RNA in situ) PMID:21267068
- Spred3: (TS23, RNA in situ) PMID:21267068
- Tcf7l2: (TS20, RNA in situ) PMID:37298722; (TS23, RNA in situ) PMID:21267068
- Nptx1: (TS23, RNA in situ) PMID:21267068
- Mir669a-10: (TS23, RNA in situ) PMID:21267068
- Elavl4 (ELAV like RNA binding protein 4): (TS20, immunohistochemistry) PMID:24496614
- Gstm7: (TS23, RNA in situ) PMID:21267068
- Oprl1: (TS23, RNA in situ) PMID:21267068
- Pam: (TS23, RNA in situ) PMID:21267068
- Akap6 (A kinase anchor protein 6): (TS23, RNA in situ) PMID:21267068
- Nutf2: (TS23, RNA in situ) PMID:21267068
- Iqcj: (TS23, RNA in situ) PMID:21267068
- Barhl2: (TS23, RNA in situ) PMID:21267068
- Muc1: (TS23, RNA in situ) PMID:21267068
- Cdh8: (TS23, RNA in situ) PMID:21267068
- Purg: (TS23, RNA in situ) PMID:21267068
- Zswim6 (zinc finger SWIM-type containing 6): (TS23, RNA in situ) PMID:21267068
- Pmfbp1: (TS23, RNA in situ) PMID:21267068
- Phka1: (TS23, RNA in situ) PMID:21267068
- Ppp1r16b: (TS23, RNA in situ) PMID:21267068
- Slc7a1: (TS23, RNA in situ) PMID:21267068
- Maoa (monoamine oxidase A): (TS23, RNA in situ) PMID:21267068
- Pou4f3: (TS24, RNA in situ) PMID:24952961; (TS26, RNA in situ) PMID:24952961; 2 more
- Gpc4: (TS23, RNA in situ) PMID:21267068
- Clcn1: (TS23, RNA in situ) PMID:21267068
- Tnks: (TS23, RNA in situ) PMID:21267068
- Fdft1: (TS23, RNA in situ) PMID:21267068
- Slc35g2: (TS23, RNA in situ) PMID:21267068
- Mir297a-2: (TS23, RNA in situ) PMID:21267068
- Rgs4: (TS23, RNA in situ) PMID:21267068
- Shb: (TS23, RNA in situ) PMID:21267068
- Eomes: (TS22, RNA in situ) PMID:10407135
- Gria1: (TS23, RNA in situ) PMID:21267068
- Kcnj14: (TS23, RNA in situ) PMID:21267068
- Serpinb1b: (TS23, RNA in situ) PMID:21267068
- Grm5: (TS23, RNA in situ) PMID:21267068
- Six3os1 (SIX homeobox 3, opposite strand 1): (TS23, RNA in situ) PMID:21267068
- Mir669a-11: (TS23, RNA in situ) PMID:21267068
- Cacna2d1: (TS23, RNA in situ) PMID:21267068
- Scgn: (TS23, RNA in situ) PMID:21267068
- Rasal2: (TS23, RNA in situ) PMID:21267068
- Rab27b: (TS23, RNA in situ) PMID:21267068
- Hs3st2: (TS23, RNA in situ) PMID:21267068
- Prrc2b: (TS23, RNA in situ) PMID:21267068
- Cpne4: (TS23, RNA in situ) PMID:21267068
- Tal2: (TS19, RNA in situ) PMID:37298722
- Mir669a-9: (TS23, RNA in situ) PMID:21267068
- Zfp462: (TS23, RNA in situ) PMID:21267068
- Elavl3: (TS20, immunohistochemistry) PMID:24496614
- Ints10: (TS23, RNA in situ) PMID:21267068
- Hepacam2: (TS23, RNA in situ) PMID:21267068
- En2: (TS23, RNA in situ) PMID:21267068
- Runx1t1: (TS23, RNA in situ) PMID:21267068
- Cflar: (TS23, RNA in situ) PMID:21267068
- Scn3b: (TS23, RNA in situ) PMID:21267068
- Cachd1: (TS23, RNA in situ) PMID:21267068
- Axin2: (TS23, RNA in situ) PMID:21267068
- Tafa4: (TS23, RNA in situ) PMID:21267068
- Dscaml1: (TS23, RNA in situ) PMID:21267068
- Pax8: (TS23, RNA in situ) PMID:21267068
- Smarca4: (TS23, RNA in situ) PMID:7904967
- Rax: (TS23, RNA in situ) PMID:21267068
- Mageb16: (TS23, RNA in situ) PMID:21267068
- Sipa1l2 (signal-induced proliferation-associated 1 like 2): (TS23, RNA in situ) PMID:21267068
- Epcip (exosomal polycystin 1 interacting protein): (TS23, RNA in situ) PMID:21267068
- Dvl3: (TS23, RNA in situ) PMID:21267068
- Sdk2: (TS23, RNA in situ) PMID:21267068
- Stxbp5l: (TS23, RNA in situ) PMID:21267068
- Vwa5b2: (TS23, RNA in situ) PMID:21267068
- Scrt1: (TS20, RNA in situ) PMID:16773660
- Pax6: (TS23, RNA in situ) PMID:21267068
- Pde3a: (TS23, RNA in situ) PMID:21267068
- B3gat1 (beta-1,3-glucuronyltransferase 1): (TS23, RNA in situ) PMID:21267068
- Th: (TS23, RNA in situ) PMID:21267068; (TS20, immunohistochemistry) PMID:20175877; 3 more
- Adcyap1: (TS23, RNA in situ) PMID:21267068
- Kctd8 (potassium channel tetramerisation domain containing 8): (TS23, RNA in situ) PMID:21267068
- Tmem14c: (TS23, RNA in situ) PMID:21267068
- Rassf8: (TS23, RNA in situ) PMID:21267068
- Slc44a5: (TS23, RNA in situ) PMID:21267068
- Tnc (tenascin C): (TS23, RNA in situ) PMID:21267068
- Cntnap3: (TS23, RNA in situ) PMID:21267068
- Nefm: (TS23, RNA in situ) PMID:21267068
- Sim1: (TS17, RNA in situ) PMID:8812055; (TS20, RNA in situ) PMID:8812055
- Clec1a: (TS23, RNA in situ) PMID:21267068
- Atp6v1b1: (TS23, RNA in situ) PMID:21267068
- Mir466b-1: (TS23, RNA in situ) PMID:21267068
- Nr5a2 (nuclear receptor subfamily 5, group A, member 2): (TS23, RNA in situ) PMID:21267068
- Brinp1: (TS23, RNA in situ) PMID:21267068
- Ccdc85a: (TS23, RNA in situ) PMID:21267068
- E130008D07Rik: (TS23, RNA in situ) PMID:21267068
- Mcc: (TS23, RNA in situ) PMID:21267068
- Flot1 (flotillin 1): (TS23, RNA in situ) PMID:21267068
- Pitx3: (TS23, RNA in situ) PMID:21267068; (TS20, immunohistochemistry) PMID:24496614
- Aadacl4fm1: (TS23, RNA in situ) PMID:21267068
- Lmo3: (TS23, RNA in situ) PMID:21267068
- Nrsn1 (neurensin 1): (TS23, RNA in situ) PMID:21267068
- Mir574: (TS23, RNA in situ) PMID:21267068
- Edn1 (endothelin 1): (TS23, RNA in situ) PMID:21267068
- Pde6c: (TS23, RNA in situ) PMID:21267068
